# excretory cell (part 1 of 2)

Organism: Caenorhabditis elegans
Source: Alliance of Genome Resources curated wild-type expression

H-shaped cell associated with the excretory system, largest cell in C. elegans.

Genes expressed here (382):
- aak-2: (Nematoda Life Stage, in situ reporter) PMID:15338614; (Nematoda Life Stage, in situ reporter) PMID:19052547; 2 more
- aakg-5: (Nematoda Life Stage, in situ reporter) PMID:24516399
- aat-1: (Nematoda Life Stage, in situ reporter) PMID:15338614; (adult Ce, in situ reporter) PMID:32675325
- abcf-2: (Nematoda Life Stage, in situ reporter) PMID:15338614
- abf-2: (Nematoda Life Stage, in situ reporter) PMID:11772394
- abts-2: (Nematoda Life Stage, in situ reporter) PMID:15338614; (Nematoda Life Stage, in situ reporter) PMID:15814591
- acs-3: (Nematoda Life Stage, in situ reporter) PMID:20889131
- act-5: (Nematoda Life Stage, in situ reporter) PMID:15872090
- adk-1: (Nematoda Life Stage, in situ reporter) PMID:15338614
- aip-1: (Nematoda Life Stage, in situ reporter) PMID:26828939
- anp-1: (Nematoda Life Stage, in situ reporter) PMID:15338614
- apl-1: (Nematoda Life Stage, in situ reporter) PMID:20862215
- apr-1: (Nematoda Life Stage, immunohistochemistry) PMID:10766743
- aqp-2: (Nematoda Life Stage, in situ reporter) PMID:17229810
- aqp-3: (Nematoda Life Stage, in situ reporter) PMID:17229810
- aqp-8: (Nematoda Life Stage, in situ reporter) PMID:17229810; (Nematoda Life Stage, in situ reporter) PMID:28649202
- arf-6: (Nematoda Life Stage, in situ reporter) PMID:15576487
- asna-1: (Nematoda Life Stage, in situ reporter) PMID:15338614
- atg-4.1: (Nematoda Life Stage, in situ reporter) PMID:17244357
- atp-2: (Nematoda Life Stage, in situ reporter) PMID:15338614
- B0285.6: (Nematoda Life Stage, in situ reporter) PMID:11997343
- B0554.5: (Nematoda Life Stage, in situ reporter) PMID:17244357
- best-13: (Nematoda Life Stage, in situ reporter) PMID:15338614
- best-3: (Nematoda Life Stage, in situ reporter) PMID:15338614
- bicd-1: (Nematoda Life Stage, in situ reporter) PMID:24098140; (Nematoda Life Stage, in situ reporter) PMID:21205795
- bli-5 (Kunitz-type protein bli-5): (Nematoda Life Stage, in situ reporter) PMID:16500660
- blos-1: (Nematoda Life Stage, in situ reporter) PMID:18284693; (Nematoda Life Stage, in situ reporter) PMID:17244357
- C06G1.1: (L4 larva Ce, in situ reporter) PMID:25317948
- C08B6.8 (Exonuclease domain-containing protein;putative oligoribonuclease): (Nematoda Life Stage, in situ reporter) PMID:15338614
- C10G8.8: (Nematoda Life Stage, in situ reporter) PMID:15338614
- C11D2.4: (Nematoda Life Stage, in situ reporter) PMID:15338614
- C37C3.2: (Nematoda Life Stage, in situ reporter) PMID:15338614
- cah-4: (Nematoda Life Stage, in situ reporter) PMID:21435556; (Nematoda Life Stage, in situ reporter) PMID:19648295; 1 more
- catp-5: (Nematoda Life Stage, in situ reporter) PMID:29547664; (Nematoda Life Stage, in situ reporter) PMID:19762559
- catp-7: (Nematoda Life Stage, expression assay) PMID:29547664
- ccm-3 (Programmed cell death protein 10 homolog): (Nematoda Life Stage, in situ reporter) PMID:15338614
- cdh-3: (Nematoda Life Stage, in situ reporter) PMID:9012534
- cdh-4: (Nematoda Life Stage, in situ reporter) PMID:15338614
- ceh-37 (Homeobox domain-containing protein;Homeobox protein ceh-37): (Nematoda Life Stage, in situ reporter) PMID:14536063
- ceh-38: (Nematoda Life Stage, in situ reporter) PMID:17244357
- ceh-6 (Homeobox protein ceh-6): (Nematoda Life Stage, immunohistochemistry) PMID:11171402; (Nematoda Life Stage, in situ reporter) PMID:17244357
- ceh-88: (Nematoda Life Stage, in situ reporter) PMID:17244357
- cft-1: (Nematoda Life Stage, in situ reporter) PMID:15338614
- cgt-1: (Nematoda Life Stage, in situ reporter) PMID:19240113
- chpf-2 (EF-hand domain-containing protein): (Nematoda Life Stage, in situ reporter) PMID:26561640
- clh-3 (Chloride channel protein;Chloride channel protein clh-3): (Nematoda Life Stage, in situ reporter) PMID:11078724; (Nematoda Life Stage, in situ reporter) PMID:10567397
- clh-4 (Chloride channel protein): (Nematoda Life Stage, in situ reporter) PMID:11078724; (Nematoda Life Stage, in situ reporter) PMID:10567397
- clh-6: (Nematoda Life Stage, in situ reporter) PMID:15338614
- clp-4: (Nematoda Life Stage, in situ reporter) PMID:22479198
- clp-7: (Nematoda Life Stage, in situ reporter) PMID:22479198
- cnx-1: (Nematoda Life Stage, in situ reporter) PMID:16256074; (Nematoda Life Stage, in situ reporter) PMID:15338614
- copb-1: (Nematoda Life Stage, in situ reporter) PMID:15338614
- cpna-2: (Nematoda Life Stage, in situ reporter) PMID:15338614
- cpsf-3: (Nematoda Life Stage, in situ reporter) PMID:15338614
- crp-1: (Nematoda Life Stage, in situ reporter) PMID:15659649
- crt-1: (Nematoda Life Stage, immunohistochemistry) PMID:11553721
- cts-1: (Nematoda Life Stage, in situ reporter) PMID:15338614
- cwc-15: (Nematoda Life Stage, in situ reporter) PMID:21611156; (Nematoda Life Stage, in situ reporter) PMID:15338614
- cyc-2.1: (Nematoda Life Stage, in situ reporter) PMID:23804750
- cyk-1: (Nematoda Life Stage, in situ reporter) PMID:27697907
- cyk-3: (Nematoda Life Stage, immunohistochemistry) PMID:11683918
- daam-1: (Nematoda Life Stage, in situ reporter) PMID:15338614
- daf-15 (Raptor N-terminal CASPase-like domain-containing protein): (Nematoda Life Stage, in situ reporter) PMID:15253933
- daf-19 (RFX-like transcription factor daf-19): (Nematoda Life Stage, in situ reporter) PMID:17244357
- daf-8: (Nematoda Life Stage, in situ reporter) PMID:20081192
- daf-9: (Nematoda Life Stage, in situ reporter) PMID:11740945
- dcap-1: (Nematoda Life Stage, in situ reporter) PMID:15338614
- ddx-17: (Nematoda Life Stage, in situ reporter) PMID:15338614
- ddx-19: (Nematoda Life Stage, in situ reporter) PMID:15338614
- dgk-1: (Nematoda Life Stage, in situ reporter) PMID:15338614
- dgk-4 (Diacylglycerol kinase): (Nematoda Life Stage, in situ reporter) PMID:15338614
- dgn-1: (Nematoda Life Stage, in situ reporter) PMID:16611689
- dis-3: (Nematoda Life Stage, in situ reporter) PMID:15338614
- djr-1.2 (Glutathione-independent glyoxalase DJR-1.2): (Nematoda Life Stage, in situ reporter) PMID:15338614
- dmd-7: (Nematoda Life Stage, in situ reporter) PMID:17244357
- dnj-12: (Nematoda Life Stage, in situ reporter) PMID:15338614
- dnj-9: (Nematoda Life Stage, in situ reporter) PMID:15338614
- duxl-1: (Nematoda Life Stage, in situ reporter) PMID:17244357
- dyf-7: (Nematoda Life Stage, in situ reporter) PMID:15338614
- eak-7: (Nematoda Life Stage, in situ reporter) PMID:15338614
- ebax-1: (Nematoda Life Stage, in situ reporter) PMID:17459615
- eif-3.E: (Nematoda Life Stage, in situ reporter) PMID:15338614
- eif-3.H (Eukaryotic translation initiation factor 3 subunit H): (Nematoda Life Stage, in situ reporter) PMID:15338614
- eif-6 (Eukaryotic translation initiation factor 6): (Nematoda Life Stage, in situ reporter) PMID:15338614
- elpc-2: (Nematoda Life Stage, in situ reporter) PMID:31213517
- erd-2.1: (Nematoda Life Stage, in situ reporter) PMID:15338614
- erfa-3: (Nematoda Life Stage, in situ reporter) PMID:15338614
- erm-1: (Nematoda Life Stage, in situ reporter) PMID:15338614; (Nematoda Life Stage, in situ reporter) PMID:15177034
- exc-5: (Nematoda Life Stage, in situ reporter) PMID:11751687; (Nematoda Life Stage, in situ reporter) PMID:11415987
- exc-6: (Nematoda Life Stage, in situ reporter) PMID:25771894
- exc-7: (Nematoda Life Stage, in situ reporter) PMID:12679103
- F13B12.1 (IWS1-like protein): (Nematoda Life Stage, in situ reporter) PMID:15338614
- F44B9.10: (Nematoda Life Stage, in situ reporter) PMID:15338614
- F48E8.3: (Nematoda Life Stage, in situ reporter) PMID:15338614
- F49C12.6: (Nematoda Life Stage, in situ reporter) PMID:17244357
- F53B1.2: (Nematoda Life Stage, in situ reporter) PMID:15338614
- F53E10.1: (Nematoda Life Stage, in situ reporter) PMID:15338614
- F54C9.7: (Nematoda Life Stage, in situ reporter) PMID:11997343
- far-7: (Nematoda Life Stage, in situ reporter) PMID:19828452
- fat-2: (Nematoda Life Stage, in situ reporter) PMID:15338614
- fkb-6: (Nematoda Life Stage, in situ reporter) PMID:15338614
- flcn-1: (Nematoda Life Stage, in situ reporter) PMID:23566034
- gcc-1: (Nematoda Life Stage, in situ reporter) PMID:17712020; (Nematoda Life Stage, in situ reporter) PMID:15338614
- gck-2: (Nematoda Life Stage, in situ reporter) PMID:15338614
- gck-3: (Nematoda Life Stage, in situ reporter) PMID:15684092; (Nematoda Life Stage, in situ reporter) PMID:17596296
- gck-4: (Nematoda Life Stage, in situ reporter) PMID:15338614
- gda-2: (Nematoda Life Stage, in situ reporter) PMID:15338614
- glb-10: (Nematoda Life Stage, in situ reporter) PMID:21611156
- glt-3: (Nematoda Life Stage, in situ reporter) PMID:17681948
- glt-6: (Nematoda Life Stage, in situ reporter) PMID:11997343
- gly-11 (Putative polypeptide N-acetylgalactosaminyltransferase 11): (Nematoda Life Stage, in situ reporter) PMID:24098140
- gon-1: (Nematoda Life Stage, in situ reporter) PMID:26218657
- gon-14: (Nematoda Life Stage, in situ reporter) PMID:15133127
- gon-2: (Nematoda Life Stage, in situ reporter) PMID:15338614
- got-1.2: (Nematoda Life Stage, in situ reporter) PMID:15338614
- gpa-12: (Nematoda Life Stage, in situ reporter) PMID:14657363
- gpdh-2: (Nematoda Life Stage, in situ reporter) PMID:16880390
- gsa-1: (Nematoda Life Stage, in situ reporter) PMID:9203577
- gsp-1 (Serine/threonine-protein phosphatase PP1-alpha): (Nematoda Life Stage, in situ reporter) PMID:15338614
- gst-44 (Glutathione S-transferase omega): (Nematoda Life Stage, in situ reporter) PMID:14684823
- gtl-2: (Nematoda Life Stage, in situ reporter) PMID:18495023; (Nematoda Life Stage, in situ reporter) PMID:21549603; 1 more
- ham-3: (Nematoda Life Stage, in situ reporter) PMID:15338614
- hda-1 (Histone deacetylase 1): (Nematoda Life Stage, in situ reporter) PMID:15338614
- hil-1: (Nematoda Life Stage, immunohistochemistry) PMID:12082149
- him-17: (Nematoda Life Stage, in situ reporter) PMID:15338614
- hinf-1: (Nematoda Life Stage, in situ reporter) PMID:15338614
- hlh-11: (Nematoda Life Stage, in situ reporter) PMID:19855932; (Nematoda Life Stage, in situ reporter) PMID:33235199
- hmg-11: (Nematoda Life Stage, in situ reporter) PMID:15338614
- hmgr-1: (Nematoda Life Stage, in situ reporter) PMID:24918786
- hrg-13: (Nematoda Life Stage, in situ reporter) PMID:15338614
- hsp-1: (Nematoda Life Stage, in situ reporter) PMID:15338614
- hsp-17: (newly molted young adult hermaphrodite Ce, in situ reporter) PMID:33238119
- hsp-90: (Nematoda Life Stage, in situ reporter) PMID:23746847
- hum-5: (Nematoda Life Stage, in situ reporter) PMID:15338614
- ifa-1: (Nematoda Life Stage, in situ reporter) PMID:14529618
- ifa-4: (larva Ce, expression assay) PMID:29511101
- ifb-1: (Nematoda Life Stage, in situ reporter) PMID:14975728; (Nematoda Life Stage, in situ reporter) PMID:14529618; 1 more
- ifc-2: (all stages Ce, immunohistochemistry) PMID:31207388
- ife-4 (Eukaryotic translation initiation factor 4E-4): (Nematoda Life Stage, in situ reporter) PMID:15338614
- iff-2: (Nematoda Life Stage, in situ reporter) PMID:11997343
- inft-2 (FH2 domain-containing protein): (Nematoda Life Stage, in situ reporter) PMID:27697907
- inx-12: (Nematoda Life Stage, in situ reporter) PMID:12064609
- inx-13: (Nematoda Life Stage, in situ reporter) PMID:15338614; (Nematoda Life Stage, immunohistochemistry) PMID:12064609
- ipla-1: (Nematoda Life Stage, in situ reporter) PMID:15338614
- itr-1: (Nematoda Life Stage, in situ reporter) PMID:11237590; (Nematoda Life Stage, in situ reporter) PMID:10610772
- jun-1: (Nematoda Life Stage, in situ reporter) PMID:17244357
- K10B2.4: (Nematoda Life Stage, in situ reporter) PMID:18284693
- kal-1 (WAP-type 'four-disulfide core): (Nematoda Life Stage, in situ reporter) PMID:11983919; (Nematoda Life Stage, in situ reporter) PMID:11493519
- kdin-1: (Nematoda Life Stage, in situ reporter) PMID:15351708
- kgb-1: (L1 larva Ce, in situ reporter) PMID:25500773
- kin-1: (Nematoda Life Stage, in situ reporter) PMID:15338614
- kin-18: (Nematoda Life Stage, in situ reporter) PMID:15338614; (Nematoda Life Stage, in situ reporter) PMID:11733138
- kin-19: (Nematoda Life Stage, in situ reporter) PMID:15338614
- klo-1: (Nematoda Life Stage, in situ reporter) PMID:21177529
- larp-1: (Nematoda Life Stage, in situ reporter) PMID:15338614
- lat-2: (Nematoda Life Stage, in situ reporter) PMID:19853563
- lea-1: (Nematoda Life Stage, expression assay) PMID:34903234
- let-19: (Nematoda Life Stage, in situ reporter) PMID:15073178
- let-4: (Nematoda Life Stage, in situ reporter) PMID:22278925
- let-526: (Nematoda Life Stage, in situ reporter) PMID:22119053
- let-607 (CREB-H transcription factor homolog let-607): (Nematoda Life Stage, in situ reporter) PMID:17244357
- let-653: (embryo Ce, in situ reporter) PMID:27482894
- let-721: (Nematoda Life Stage, in situ reporter) PMID:15338614
- lias-1: (Nematoda Life Stage, in situ reporter) PMID:15338614
- lin-13: (Nematoda Life Stage, in situ reporter) PMID:15338614
- lin-25: (Nematoda Life Stage, immunohistochemistry) PMID:9806929
- lin-52: (Nematoda Life Stage, in situ reporter) PMID:18284693
- lis-1: (Nematoda Life Stage, in situ reporter) PMID:15338614
- lnkn-1: (L3 larva Ce, in situ reporter) PMID:25437307; (L4 larva Ce, in situ reporter) PMID:25437307; 3 more
- lrp-2: (Nematoda Life Stage, in situ reporter) PMID:15338614
- M106.3: (Nematoda Life Stage, in situ reporter) PMID:15338614
- mak-1: (Nematoda Life Stage, in situ reporter) PMID:15338614
- marg-1: (adult Ce, in situ reporter) PMID:25480452
- mbl-1: (Nematoda Life Stage, in situ reporter) PMID:19021294
- mcm-2: (Nematoda Life Stage, in situ reporter) PMID:11997343
- mdt-6: (Nematoda Life Stage, in situ reporter) PMID:15338614
- mec-6: (Nematoda Life Stage, in situ reporter) PMID:12478294
- mep-1: (Nematoda Life Stage, in situ reporter) PMID:17244357
- metl-1: (Nematoda Life Stage, in situ reporter) PMID:15338614
- mfsd-8.1: (Nematoda Life Stage, in situ reporter) PMID:15338614
- mig-38 (Abnormal cell migration protein 38): (Nematoda Life Stage, in situ reporter) PMID:15338614
- mir-58.1: (all stages Ce, in situ reporter) PMID:20226079
- mir-71: (all stages Ce, in situ reporter) PMID:20226079
- mir-80: (Nematoda Life Stage, in situ reporter) PMID:24009527
- mml-1: (Nematoda Life Stage, in situ reporter) PMID:27001890
- mnr-1: (Nematoda Life Stage, in situ reporter) PMID:15338614
- mrp-2: (Nematoda Life Stage, in situ reporter) PMID:15338614
- myrf-1: (Nematoda Life Stage, in situ reporter) PMID:15338614; (Nematoda Life Stage, in situ reporter) PMID:21989027
- nas-31: (Nematoda Life Stage, in situ reporter) PMID:20109220; (Nematoda Life Stage, in situ reporter) PMID:15338614
- nath-10: (Nematoda Life Stage, in situ reporter) PMID:15338614
- nck-1: (Nematoda Life Stage, in situ reporter) PMID:21443870; (Nematoda Life Stage, in situ reporter) PMID:15338614; 1 more
- ncr-1: (Nematoda Life Stage, in situ reporter) PMID:15509773
- ndk-1: (Nematoda Life Stage, in situ reporter) PMID:15338614
- ndua-5: (Nematoda Life Stage, in situ reporter) PMID:15338614
- nduf-9: (Nematoda Life Stage, in situ reporter) PMID:15338614
- nfya-1: (Nematoda Life Stage, RNA in situ) PMID:15704008
- nfya-2: (Nematoda Life Stage, RNA in situ) PMID:15704008
- nfyb-1: (Nematoda Life Stage, RNA in situ) PMID:15704008
- nfyc-1: (Nematoda Life Stage, RNA in situ) PMID:15704008
- nhr-132: (Nematoda Life Stage, in situ reporter) PMID:17244357
- nhr-133: (Nematoda Life Stage, in situ reporter) PMID:17244357
- nhr-156: (Nematoda Life Stage, in situ reporter) PMID:17244357
- nhr-17: (Nematoda Life Stage, in situ reporter) PMID:15338614
- nhr-208: (Nematoda Life Stage, in situ reporter) PMID:17244357
- nhr-213: (Nematoda Life Stage, in situ reporter) PMID:17244357
- nhr-31: (Nematoda Life Stage, in situ reporter) PMID:19668342
- nhr-41: (Nematoda Life Stage, in situ reporter) PMID:14738886; (Nematoda Life Stage, in situ reporter) PMID:17244357

Identifier: WBbt:0005812
Parent terms: is a Cell; part of excretory system
Child terms with annotated genes: excretory canal (98)
